Disease: Complex partial seizures
Species: Homo sapiens
Database: DisGeNET, all sources
UMLS: C0149958
Class: Disease or Syndrome

Score 0.3 or more (101):
- GAMT (guanidinoacetate N-methyltransferase)
- TSC1 (TSC complex subunit 1)
- TSC2 (TSC complex subunit 2)
- HCN1 (hyperpolarization activated cyclic nucleotide gated potassium channel 1)
- APOE (apolipoprotein E)
- IL6 (interleukin 6)
- ACHE (acetylcholinesterase (Yt blood group))
- ABCC2 (ATP binding cassette subfamily C member 2)
- FAAH (fatty acid amide hydrolase)
- ABAT (4-aminobutyrate aminotransferase)
- ACAT1 (acetyl-CoA acetyltransferase 1)
- ADCYAP1 (adenylate cyclase activating polypeptide 1)
- ADORA2A (adenosine A2a receptor)
- ADRA1B (adrenoceptor alpha 1B)
- AGT (angiotensinogen)
- ALAD (aminolevulinate dehydratase)
- ALPL (alkaline phosphatase, biomineralization associated)
- APEX1 (apurinic/apyrimidinic endodeoxyribonuclease 1)
- ATP7A (ATPase copper transporting alpha)
- BCHE (butyrylcholinesterase)
- BDNF (brain derived neurotrophic factor)
- CAT (catalase)
- CCK (cholecystokinin)
- CHAT (choline O-acetyltransferase)
- CHRM1 (cholinergic receptor muscarinic 1)
- CHRNA3 (cholinergic receptor nicotinic alpha 3 subunit)
- CHRNA4 (cholinergic receptor nicotinic alpha 4 subunit)
- CHRNA5 (cholinergic receptor nicotinic alpha 5 subunit)
- CHRNA7 (cholinergic receptor nicotinic alpha 7 subunit)
- CHRNB4 (cholinergic receptor nicotinic beta 4 subunit)
- CLU (clusterin)
- CNR1 (cannabinoid receptor 1)
- CRH (corticotropin releasing hormone)
- CYP11A1 (cytochrome P450 family 11 subfamily A member 1)
- DRD1 (dopamine receptor D1)
- DRD2 (dopamine receptor D2)
- DRD3 (dopamine receptor D3)
- FGF2 (fibroblast growth factor 2)
- FOXG1 (forkhead box G1)
- FOS (Fos proto-oncogene, AP-1 transcription factor subunit)
- GABRA5 (gamma-aminobutyric acid type A receptor subunit alpha5)
- GAD2 (glutamate decarboxylase 2)
- GNB3 (G protein subunit beta 3)
- GRIK1 (glutamate ionotropic receptor kainate type subunit 1)
- HTR1A (5-hydroxytryptamine receptor 1A)
- HTR1B (5-hydroxytryptamine receptor 1B)
- IDH2 (isocitrate dehydrogenase (NADP(+)) 2)
- IFNB1 (interferon beta 1)
- IL1B (interleukin 1 beta)
- IMPA1 (inositol monophosphatase 1)
- INS (insulin)
- KCNA2 (potassium voltage-gated channel subfamily A member 2)
- KCNJ11 (potassium inwardly rectifying channel subfamily J member 11)
- KCNQ2 (potassium voltage-gated channel subfamily Q member 2)
- LEP (leptin)
- LETM1 (leucine zipper and EF-hand containing transmembrane protein 1)
- MECP2 (methyl-CpG binding protein 2)
- MT3 (metallothionein 3)
- NGF (nerve growth factor)
- NGFR (nerve growth factor receptor)
- NOS1 (nitric oxide synthase 1)
- NOS2 (nitric oxide synthase 2)
- NPY (neuropeptide Y)
- OPRK1 (opioid receptor kappa 1)
- OPRM1 (opioid receptor mu 1)
- OXT (oxytocin/neurophysin I prepropeptide)
- PAM (peptidylglycine alpha-amidating monooxygenase)
- PDYN (prodynorphin)
- POLG (DNA polymerase gamma, catalytic subunit)
- POMC (proopiomelanocortin)
- PRKCD (protein kinase C delta)
- PTGS2 (prostaglandin-endoperoxide synthase 2)
- PVALB (parvalbumin)
- REST (RE1 silencing transcription factor)
- SLC1A1 (solute carrier family 1 member 1)
- SLC2A1 (solute carrier family 2 member 1)
- SLC6A1 (solute carrier family 6 member 1)
- SLC6A2 (solute carrier family 6 member 2)
- SLC8A1 (solute carrier family 8 member A1)
- SLC8A3 (solute carrier family 8 member A3)
- SOD2 (superoxide dismutase 2)
- SST (somatostatin)
- SSTR2 (somatostatin receptor 2)
- CDKL5 (cyclin dependent kinase like 5)
- SYN2 (synapsin II)
- TBCD (tubulin folding cofactor D)
- TCF4 (transcription factor 4)
- TRH (thyrotropin releasing hormone)
- SLC30A1 (solute carrier family 30 member 1)
- MPDZ (multiple PDZ domain crumbs cell polarity complex component)
- NRP2 (neuropilin 2)
- SIGMAR1 (sigma receptor chaperone 1)
- PNKP (polynucleotide kinase 3'-phosphatase)
- GHRL (ghrelin and obestatin prepropeptide)
- RBFOX1 (RNA binding fox-1 homolog 1)
- CNNM2 (cyclin and CBS domain divalent metal cation transport mediator 2)
- PLPPR1 (phospholipid phosphatase related 1)
- SLC17A7 (solute carrier family 17 member 7)
- SLC12A5 (solute carrier family 12 member 5)
- MIB1 (MIB E3 ubiquitin protein ligase 1)
- PIGM (phosphatidylinositol glycan anchor biosynthesis class M)

Score 0.1 to 0.3 (32):
ABCB1, CACNA1D, CLCN4, CLN8, MTOR, GABRA1, GABRD, GABRG2, GNB1, RELN, SCN1A, SCN1B, SCN2A, SCN9A, STXBP1, EPM2A, LGI1, CRIPT, FIG4, POGZ, ARHGEF9, ATXN10, PNPLA8, GAL, VPS11,
TBC1D24, PCDH19, MICAL1, ADGRV1, STX1B, ACSF3, NHLRC1

Score below 0.1, mostly text-mined (7):
APOBEC1, BCL2, ERCC1, IL2RA, IL7R, ISG20, VIM
